PMC10322668-Table 7.Xlsx-Clusters Of UP Regulated genes-Unnamed 4
Homo sapiens, Enrichr library Rummagene signatures

Study: PMC10322668
Set type: gene sets mined from supplementary tables of open-access papers
Resource: https://rummagene.com/

Labelled up (406):
SERPINB2, APOBEC3F, MICALL1, KCNN2, ADORA2A, ASAP1, GLTP, EBI3, BCL2, SERF1A, PLCL2, PNPT1, STAT1, MT2A, BMP1, SLC2A1, RHO, PTPRJ, LHX2, XAF1, CCL3, ZP3, RCSD1, TRMT61A, FKBP5,
PLEK, ORM2, ATP2C1, SPAG9, TRIP10, SLC2A6, NFKBIB, EPB41L3, GRK3, ZC3HAV1, LAMA4, TPRA1, FOSL2, DUSP1, HCK, SERF1B, RHOF, APOBEC3D, CD40, MAVS, ITGA1, MX1, DUSP10, DDIT4, ZNRF2,
LMO4, CCL20, CD70, PLK2, PIK3R3, ALDH1B1, PCGF5, IRF9, VEGFC, ABCA5, BHLHE40, TRIM69, NECTIN3, TNF, EIF2AK2, TNFRSF10D, CCL4, MPZL1, FCHSD2, OGFRL1, PTAFR, IFI44, RBM19, CD44, ANKLE2,
BCL3, TBX1, SLC5A2, CLIC4, P2RX7, PARP14, CPEB2, TGM2, RND3, BLVRA, BCL11A, MARCKS, SLC7A11, CCL3L3, CCL15, ASCC3, SPSB1, NREP, PVR, EMX1, IFITM3, BTG2, DRAM1, RAP2C, RILP,
HS3ST3B1, FLYWCH1, FXR1, HDAC4, OPTN, SRGN, ETS2, NCF1, PTGER2, WTAP, DEFB4B, MS4A14, AK4, SLC35B1, SIK1, ZC3H12D, SSU72, LAX1, NBN, CSRP2, CASP7, NFKBIA, POLR1F, UXS1, PTX3,
SLC39A14, PIM2, MED13, SINHCAF, NRG1, PTGIR, PARP9, ABCA1, ACSL5, ACSL1, RAP1B, RIN3, SARDH, EZH2, TRAF1, GPR132, KYNU, PRDM2, ARHGEF1, TMEM123, HES1, CNKSR3, CCL3L1, HUWE1, CYLD,
RBBP6, RBBP9, SPRYD4, CXCR4, POPDC1, PAPSS2, STAT5A, NR4A3, HS3ST3A1, NFE2L2, RRAD, SLAMF7, MSC, TNFRSF9, MAFF, MEIOB, RALA, TIAM2, SDC4, OAS1, CYB5R2, MED14, CHD7, HSPA1A, GJB2,
CPM, NFKB2, NRCAM, CKB, SEMA3C, RTP4, KITLG, IRF7, AK4P3, MAP3K5, CXCL2, KLF6, SGK1, RELB, SAMD9L, OAS3, SOD2, HPDL, PRKCH, RSAD2, CXCL1, ETV3, MX2, HIVEP1, HYCC1,
TIFA, ZHX2, GBP1, ELN, FBXO32, PLEKHM3, PTPRK, BATF2, AMPD3, PKIG, ISG15, PHACTR4, STAR, RBFA, GBP2, RFFL, CDK6, DIDO1, TLE4, IFIH1, GCLM, SRXN1, PPARGC1B, POU2F2, ZC3H12A,
DTX3L, RFTN1, TNFAIP2, CXCL12, CCL4L1, GIMAP8, GBP5, PRKAG2, ORM1, ADGRA3, CXCL3, ELOA, STARD4, CFLAR, SLC11A2, PRSS36, LYN, TRIM47, OSGIN2, TAP1, RIGI, GABPB1, REC8, PIK3C2B, MGLL,
LRIG1, IL15RA, MCOLN2, ADA, TRAF3IP2, PML, TXNRD1, IRAK3, IGFBP3, B4GALT5, CYB5A, IFIT1, EIF5, GADD45B, CHST7, APOBEC3G, BAALC, MAPK11, CDON, IL7R, NCF1C, PHLDA3, NCF1B, G0S2, RASL12,
SQSTM1, EDN1, IFIT3, TNFAIP3, IFITM1, IFIT1B, DST, ARHGEF19, RCN1, TNFRSF10C, MREG, NANOS1, BHLHE41, SGTB, ASAP2, BAHCC1, TJP2, DUSP5, SRC, CLIC6, P3H2, ATP2B1, OAS2, GPD1, MAP2K3,
KMT5B, STK26, NMT2, USP12, SLC6A6, QTMAN, MFSD2A, EHD1, SAT1, DUSP16, PFKFB3, RDX, PIGX, PARM1, SIPA1, CCL23, ATF3, CLDN11, UGCG, WT1, APOBEC3B, GFPT2, SOCS1, LRG1, BCAT1,
TLE1, CNOT6, CCL18, TNIP1, ICOSLG, POPDC3, ROBO1, MET, UBE3C, SMUG1, EBF1, IRF1, NR1H3, TNFRSF10B, NAMPT, FGF2, TRIM36, ZNFX1, GBP3, MS4A7, TNFAIP8, LRP12, REL, MSANTD3, ICAM1,
SLC41A2, RIPK2, OLIG1, SERPINE2, IER3, CCL4L2, NOL3, MLLT6, BASP1, GADD45G, FGL2, TICAM1, RIF1, DUSP2, OASL, PLK3, PPP3CC, TNFRSF10A, FZD4, USP13, PERP, NFKB1, NEDD4L, IL1B, IGSF8,
PLEKHF1, RASD1, TNFRSF1B, MT1X, PTGER4, SNX5, MYB, B2M, GRAMD2B, AHR, SIK3, VMP1, CFP, EDNRB, LAMC2, IL23A, SSH1, DEFB4A, ZC3H12C, SP100, CXCL14, APOBEC3H, ITGB8, NCOA7, SPATA13,
ABTB2, CD82, IL10RA, ISG20, RAP1BL, RHOQ
